# amino acid transmembrane transporter activity (GO:0015171)

Organism: Mus musculus
Source: miEAA, GO Annotations indirect mature

microRNAs (92):
mmu-miR-10a-5p, mmu-miR-10b-5p, mmu-miR-1187, mmu-miR-1195, mmu-miR-1198-5p, mmu-miR-122-5p, mmu-miR-124-3p, mmu-miR-129-1-3p, mmu-miR-129-2-3p, mmu-miR-129-5p, mmu-miR-136-5p, mmu-miR-145a-5p, mmu-miR-149-5p, mmu-miR-15a-5p, mmu-miR-17-5p, mmu-miR-181a-5p, mmu-miR-1843a-3p, mmu-miR-1892, mmu-miR-1896, mmu-miR-1930-5p, mmu-miR-1938, mmu-miR-1950, mmu-miR-19b-3p, mmu-miR-212-5p, mmu-miR-2136,
mmu-miR-24-3p, mmu-miR-26a-5p, mmu-miR-26b-5p, mmu-miR-28b, mmu-miR-28c, mmu-miR-296-5p, mmu-miR-297a-5p, mmu-miR-297b-5p, mmu-miR-297c-5p, mmu-miR-3059-5p, mmu-miR-3064-5p, mmu-miR-3071-5p, mmu-miR-3073a-5p, mmu-miR-3082-5p, mmu-miR-3085-3p, mmu-miR-3089-5p, mmu-miR-3091-5p, mmu-miR-3097-3p, mmu-miR-30e-5p, mmu-miR-3110-3p, mmu-miR-324-3p, mmu-miR-329-3p, mmu-miR-337-3p, mmu-miR-339-5p, mmu-miR-340-5p,
mmu-miR-344-3p, mmu-miR-344c-3p, mmu-miR-3470a, mmu-miR-3473d, mmu-miR-362-3p, mmu-miR-370-3p, mmu-miR-425-5p, mmu-miR-431-5p, mmu-miR-466a-5p, mmu-miR-466d-5p, mmu-miR-466e-5p, mmu-miR-466f-3p, mmu-miR-466i-5p, mmu-miR-466k, mmu-miR-466l-5p, mmu-miR-466p-5p, mmu-miR-466q, mmu-miR-467f, mmu-miR-470-5p, mmu-miR-488-5p, mmu-miR-489-3p, mmu-miR-509-5p, mmu-miR-5101, mmu-miR-511-3p, mmu-miR-5119,
mmu-miR-5133, mmu-miR-541-5p, mmu-miR-665-3p, mmu-miR-669c-3p, mmu-miR-669e-5p, mmu-miR-674-5p, mmu-miR-675-3p, mmu-miR-686, mmu-miR-691, mmu-miR-694, mmu-miR-706, mmu-miR-717, mmu-miR-759, mmu-miR-7b-5p, mmu-miR-804, mmu-miR-878-3p, mmu-miR-9-5p
